Set: WNT4
Species: Homo sapiens
Database: Harmonizome dataset Guide to Pharmacology Protein Ligands of Receptors
Description: wingless-type MMTV integration site family, member 4. The WNT gene family consists of structurally related genes which encode secreted signaling proteins. These proteins have been implicated in oncogenesis and in several developmental processes, including regulation of cell fate and patterning during embryogenesis. This gene is a member of the WNT gene family, and is the first signaling molecule shown to influence the sex-determination cascade. It encodes a protein which shows 98% amino acid identity to the Wnt4 protein of mouse and rat. This gene and a nuclear receptor known to antagonize the testis-determining factor play a concerted role in both the control of female development and the prevention of testes formation. This gene and another two family members, WNT2 and WNT7B, may be associated with abnormal proliferation in breast tissue. Mutations in this gene can result in Rokitansky-Kuster-Hauser syndrome and in SERKAL syndrome. [provided by RefSeq, Jul 2008] (NCBI Entrez Gene Database, 54361)
Link: http://www.guidetopharmacology.org/GRAC/LigandDisplayForward?ligandId=54361
Set type: ligand (protein)
Association: receptor-ligand (protein) associations by expert curation
Measurement: association by literature curation

Genes (1):
- FZD6 (frizzled class receptor 6)
